Organism: Mus musculus
Source: CellMarker 2.0
Tissue: Brain
Condition: normal

Marker genes (1):
- Slc17a7 (solute carrier family 17 (sodium-dependent inorganic phosphate cotransporter), member 7): reported as Vglut1; experiment (PMID 33338423)

Cell type: Excitatory pyramidal neuron, Brain
Papers: Differential encoding in prefrontal cortex projection neuron classes across cognitive tasks. Cell 2020 (PMID 33338423)
